Organism: Homo sapiens
Source: miEAA, GO Annotations indirect mature

microRNAs (44):
hsa-let-7c-3p, hsa-miR-101-3p, hsa-miR-1277-5p, hsa-miR-144-3p, hsa-miR-154-3p, hsa-miR-154-5p, hsa-miR-155-5p, hsa-miR-16-5p, hsa-miR-183-3p, hsa-miR-186-5p, hsa-miR-190a-3p, hsa-miR-195-5p, hsa-miR-21-5p, hsa-miR-218-5p, hsa-miR-26a-5p, hsa-miR-26b-5p, hsa-miR-30a-5p, hsa-miR-329-3p, hsa-miR-33a-3p, hsa-miR-362-3p, hsa-miR-374a-5p, hsa-miR-3924, hsa-miR-3941, hsa-miR-4307, hsa-miR-4427,
hsa-miR-4452, hsa-miR-4635, hsa-miR-4680-3p, hsa-miR-4762-3p, hsa-miR-487b-3p, hsa-miR-497-5p, hsa-miR-5011-5p, hsa-miR-5093, hsa-miR-516a-3p, hsa-miR-5187-3p, hsa-miR-526b-5p, hsa-miR-572, hsa-miR-578, hsa-miR-603, hsa-miR-6083, hsa-miR-624-3p, hsa-miR-664a-3p, hsa-miR-8485, hsa-miR-92a-3p

microRNA set: postsynapse assembly (GO:0099068)
